Organism: Danio rerio
Source: FishEnrichr library GO Molecular Function 2018
Set type: genes annotated to a Gene Ontology molecular function

Genes (15):
atp1b1a, atp1b1b, atp1b2a, atp1b2b, atp1b3a, atp1b3b, atp1b4, atp5if1a, atp5if1b, dnajc15, dnajc19, dnajc24, grpel1, grpel2, hspbp1

Gene list: ATPase regulator activity (GO:0060590)
